# membrane iModulon

Organism: Escherichia coli K-12 MG1655
Source: iModulonDB, dataset precise278
Method: independent component analysis of an RNA expression compendium
Expression variance explained: 0.00%

Member genes:
- yddB (b1495): putative TonB-dependent receptor [Inorganic ion transport and metabolism]
- fumD (b1675): fumarase D [Function unknown]
- gdhA (b1761): glutamate dehydrogenase [Amino acid transport and metabolism]
- yeeD (b2012): putative sulfurtransferase YeeD [Post-translational modification, protein turnover,and chaperones]
- yeeE (b2013): inner membrane protein YeeE [Function unknown]
- evgA (b2369): DNA-binding transcriptional activator EvgA [Transcription]
- evgS (b2370): sensory histidine kinase EvgS [Signal transduction mechanisms]
- ygaY_1 (b2681_1)
- yghE (b2969): putative type II secretion system L-type protein [Intracellular trafficking, secretion, and vesicular transport]
- yghF (b2970): putative type II secretion system C-type protein [Intracellular trafficking, secretion, and vesicular transport]
- yghG (b2971): lipoprotein YghG [Cell wall/membrane/envelope biogenesis]
- pppA (b2972): prepilin peptidase [Cell motility]
- yraQ (b3151): permease family protein YraQ [Function unknown]
- kptA (b4331): RNA 2'-phosphotransferase [Translation, ribosomal structure and biogenesis]
- yghJ (b4466): putative lipoprotein YghJ [Cell wall/membrane/envelope biogenesis]

Function: Enriched in membrane-bound proteins
Category: Biological Enrichment
